Phenotype: angioblastic mesenchymal cell
Species: Danio rerio
Database: ZFIN single-gene phenotypes, by affected structure or process
Identifier: ZFA:0009258
Synonyms: angioblast
Parent terms: is a anatomical entity; is a multi fate stem cell
Aspect: zebrafish anatomy

Genes whose perturbation gives this phenotype (13):
- adtrp1 (androgen dependent TFPI regulating protein 1): (decreased amount) WT + MO1-adtrp1 ZDB-PUB-170908-11
- aggf1 (angiogenic factor with G-patch and FHA domains 1): (decreased amount) WT + MO1-aggf1 ZDB-PUB-170908-11
- clocka (clock circadian regulator a): (decreased amount) AB + MO1-clocka ZDB-PUB-170709-3
- gpr183a (G protein-coupled receptor 183a): (decreased amount) gpr183a<ioz9/ioz9>; ioz1Tg; s896Tg ZDB-PUB-170214-118
- isl2a (ISL LIM homeobox 2a): (irregular spatial pattern) TL + MO4-isl2a + MO5-isl2a ZDB-PUB-170809-12; (mislocalised) TL + MO4-isl2a + MO5-isl2a ZDB-PUB-170809-12; (decreased amount) TL + MO4-isl2a + MO5-isl2a ZDB-PUB-170809-12; 3 more
- kdm1a (lysine demethylase 1a): (increased amount) kdm1a<it627/it627> (AB) ZDB-PUB-151030-7
- myo6a (myosin VIa): (mislocalised) y1Tg + MO1-myo6a ZDB-PUB-100504-20
- nedd4a (NEDD4 E3 ubiquitin protein ligase a): (decreased amount) ioz1Tg; s896Tg + MO1-nedd4a ZDB-PUB-170214-118
- osr1 (odd-skipped related transcription factor 1): (apoptotic process increased process quality) osr1<zf3911/zf3911> ZDB-PUB-221115-26
- rpl5a (ribosomal protein L5a): (decreased amount) AB + MO1-rpl5a ZDB-PUB-160311-5
- snrkb (SNF related kinase b): (decreased amount) WT + MO2-snrkb ZDB-PUB-080902-5; (decreased amount) WT + MO1-snrkb ZDB-PUB-080902-5; (mislocalised) WT + MO2-snrkb ZDB-PUB-080902-5; 3 more
- tbx16 (T-box transcription factor 16): (spatial pattern) tbx16<b104/b104> ZDB-PUB-170712-14
- tmem88a (transmembrane protein 88 a): (decreased amount) tmem88a<fci400/fci400>; y1Tg ZDB-PUB-170214-3
